microRNA set: sperm fibrous sheath (GO:0035686)
Species: Rattus norvegicus
Database: miEAA, GO Annotations indirect mature

microRNAs (1):
- rno-miR-378a-3p
